# HOXD1 (homeobox D1)

Organism: Homo sapiens
Source: ChEA3, Enrichr query co-occurrence library
Content: the 300 genes that most often appear with the factor in gene lists submitted for enrichment analysis

Co-occurring genes (296):
HOXD8, BHLHE40, HOXD3, AURKB, HOOK2, CXCL10, HOXD10, IGFBP3, HOXA5, FOXC1, MRTFA, HOXD9, EGR1, DLEC1, GDF15, LPAR1, CXXC1, ALDH1A2, FOS, TINAGL1, HSPA2, HOXD11, CPA4, KLF4, ISL1,
HOXB5, NPPC, IGFBP2, HOXC8, PTP4A3, SFRP1, HOXD4, HOXB8, TWIST1, SIX1, HOXB6, CCN2, TBX2, MSX1, FZD9, POLR2D, ATF3, GBX2, PITX2, ADM, OSER1, NR2F1, SGK1, BMP4, HOXA10,
VSIG2, HOXA7, NR2F2, FOXD3, SOX9, NCOA3, LEF1, HOXA4, FOXA1, POU4F1, PXDN, SLC6A2, LRIG1, PLPPR3, LGALSL, MAFB, WNT5A, HOXC6, DUSP6, LOXL2, EGR2, HOXB9, FOXQ1, CXCR4, GATA3,
CA2, MEIS1, HOXB7, LOX, CDKN1A, FOXD1, AKAP12, ID3, HOXA1, CYP1B1, PITX1, PRPH, MEIS2, CCN1, C1QTNF1, CYP26A1, STC2, FOXA2, HOXD13, HOXA9, KRT18, EFNA1, RASD1, PPARG, TFAP2A,
EN2, DKK1, CXCL12, PTGS2, MSX2, SEMA6A, PHLDA2, ALDH1A3, REXO2, TFAP2C, HAGLR, GAD1, POPDC1, ONECUT2, SOX17, PRKCSH, COL4A1, IRX3, DDIT4, HOXB3, DLX2, NPTX2, MME, SOX2, DSP,
HOXC4, HOXA2, MAF, HHIP, DDR2, TBX15, DLX5, FOXC2, HOXB2, CTHRC1, CEBPD, FOXF2, HOXC9, DUSP12, DLX1, ASCL1, ETS1, CCL2, CDKN1C, HAND2, ZBTB16, CDH19, GREM1, BDNF, TBX3,
HAND1, FOXF1, SERPINE1, NR4A2, THBS1, ID1, GPAT3, ID4, TGFBI, EFEMP1, CLDN11, EFNB2, CDH11, ZIC1, HLX, MOCOS, UCHL1, IGF2, KCNJ2, KCNMA1, ADAMTS1, ACTA2, EFNA2, PDGFRA, HPGD,
FST, PROX1, GATA2, COL4A2, MECOM, PROM1, FGFR2, DUSP4, CPM, SIM2, COL3A1, LGALS13, CCND2, IRX5, TNFAIP3, KIT, HOXC10, IGFBP5, PRRX1, RGCC, BMP2, FRZB, PAX6, CDKN2A, ASIC2,
NPTX1, ID2, EBF2, ZIC2, SIX2, TXNIP, CELSR1, IER3, WT1, TSPAN8, SOX11, SPOCK1, DPYSL3, GATA6, KDR, SNAI1, HOOK1, PXMP2, FOXG1, PGF, DACH1, COL5A2, INHBB, COL5A1, KRT19,
CCNE2, TACSTD2, MMP2, HOXB4, COL1A1, GADD45B, POU3F3, SFRP2, MLF2, KLF2, INSM1, KANK4, CACNA1A, MNX1, COL12A1, CA4, FGFR3, ACTA1, LHX1, NRN1, PFKFB3, NPR1, TNC, NEFL, BAMBI,
NR5A2, PCDH7, COL1A2, EYA4, DMRT2, LFNG, G0S2, POU3F2, JUN, NFE2L3, DLK1, EDN1, PCDH8, LMO2, HES2, HTRA1, NDRG1, COL2A1, SOX8, EVA1A, BTG2, CAVIN2, NEUROG2, CYP26B1, PEG10,
PRDM1, HEY2, EGLN3, EPAS1, SERPINB8, LHX2, HECA, SLIT2, EOMES, TIMP3, RNASE1, JUNB, PAX3, CPAMD8, SOX4, MYC, DUSP5, TGFB2, SERTAD4, LHFPL3, HOXA11
